Phenotype: tarsal segment 2
Species: Drosophila melanogaster
Database: FlyBase phenotype annotations (phenotypic class, or the anatomical structure affected)
Description: Second most proximal tarsal segment of the adult leg.
Identifier: FBbt:00004649
Synonyms: second segment of the tarsus; second tarsal segment
Parent terms: is a tarsal segment
Child terms with annotated genes: prothoracic tarsal segment 2 (8); mesothoracic tarsal segment 2 (3); metathoracic tarsal segment 2 (4)

Genes whose perturbation gives this phenotype (20):
- Ablp (Abnormal leg pattern): Ablp<1>; Ablp<2>
- Ser (Serrate): Ser<RX106> PMID:10357942
- Metatarsi-irregular (Metatarsi irregular): Metatarsi-irregular<1>
- Dipr (Distal into proximal): Dipr<1> PMID:6801435
- fj (four-jointed): fj<p5> PMID:8606003; fj<d1> PMID:8606003; fj<N7> PMID:11566858; 9 more
- dsh (dishevelled): dsh<unspecified> PMID:10485852
- rn (rotund): rn<3> PMID:9654018
- Delta (delta): Delta<bl5> PMID:11429287; Delta<K2R-HA> PMID:37974242
- bowl (brother of odd with entrails limited): bowl<2> (somatic clone) PMID:14573519
- ats (abnormal tarsi): ats<1>
- Vang (Van Gogh): Vang<stbm-6> PMID:9463361
- ss (spineless): ss<D115.7> PMID:9573046
- crm (cramped): crm<2>
- fng (fringe): fng<13> (somatic clone) PMID:10357895; fng<13> (somatic clone) PMID:9806911
- tgo (tango): tgo<5> (somatic clone) PMID:10433921
- dac (dachshund): dac<MtlT5>
- pk (prickle): pk<sple-1> PMID:10485852
- odd (odd skipped): odd<5> (somatic clone) PMID:14573519
- fz (frizzled): fz<unspecified> PMID:10485852
- hth (homothorax): hth<Meis1-P2> (ectopic, somatic clone) PMID:11520984

Further genes annotated to more specific terms (8):
- corto (corto)
- bab1 (bric a brac 1)
- bab2 (bric a brac 2)
- Poxn (Pox neuro)
- vlc (vulcan)
- scd (sex combs distal)
- Polr2A (RNA polymerase II subunit A)
- kis (kismet)
